abnormal circulating LDL cholesterol level
Mus musculus, Mouse Genome Informatics, Mammalian Phenotype annotations of single-gene genotypes

any anomaly in the amount in the blood of the lipoprotein:cholesterol complex that transports cholesterol out of the arteries and around the body, for use by various tissues in normal bodily functions

Identifier: MP:0000181
Synonyms: abnormal blood LDL cholesterol level
Parent terms: is a abnormal circulating lipoprotein level; is a abnormal circulating non-HDL cholesterol level
Child terms with annotated genes: increased circulating LDL cholesterol level (78); decreased circulating LDL cholesterol level (85)

Genes whose perturbation gives this phenotype (6):
- Aifm3 (apoptosis-inducing factor, mitochondrion-associated 3): Aifm3<em1(IMPC)Rbrc>/Aifm3<em1(IMPC)Rbrc>
- Apoe (apolipoprotein E): Apoe<tm1Bres>/Apoe<tm1Bres> PMID:1423598
- Ldlr (low density lipoprotein receptor): Ldlr<tm1Her>/Ldlr<tm1Her> PMID:12746448
- Ldlrap1 (low density lipoprotein receptor adaptor protein 1): Ldlrap1<tm1Her>/Ldlrap1<tm1Her> PMID:12746448
- Npc1l1 (NPC1 like intracellular cholesterol transporter 1): Npc1l1<tm1Yaio>/Npc1l1<tm1Yaio> PMID:15671032
- Tlr2 (toll-like receptor 2): Tlr2<tm1Aki>/Tlr2<tm1Aki> PMID:19841034

Further genes annotated to more specific terms (156):
Abca1 Abca8b Actb Adipor2 Agtr2 Ak4 Akap9 Aldh2 Ampd2 Angptl3 Ap2a2 Apoa1 Apob Apobec1 Apoc3 Arhgap22 Bbs4 Bmal1 Brd7 C1qtnf2 Ccdc77 Ccdc92 Cdca8 Cebpa Chohd5
Chohd6 chohr2 chohr3 Cmklr2 Col6a3 Cpe Csnk1g3 Cspg4 Ct45a Cyb561 Dars2 Dbn1 Duoxa2 Dusp26 Echdc1 Ehmt1 Eif4e3 Eps15 Esco1 Fam234b Fbf1 Ferry3 Ffar4 Fgd4 Fhip2b
Flvcr2 Fmo5 Fto Galnt11 Gcgr Ghr Glra4 Gm20646 Gpr12 Gt(ROSA)26Sor Hells Hif1an Hsd11b1 Ilrun Irgm1 Kcne3 Kif13b Kit Lcn2 Lep Lepr Lipa Lmna Lncenc1 Lpin1
Lpl Lrp6 Ltbp1 Malrd1 Mbtps1 Mecp2 Miga2 Mogat2 mpc96H Mta1 Mta3 Mtor Mttp Nos3 Nr0b1 Nr0b2 Nr1d1 Nr1h3 Nr2c2 Nsun2 oed Optn Orm2 Ostm1 Oxtr
P2ry13 Pah Pcsk9 Pdzk1 Pex3 Phf8 Pla2g12b Pltp Pon1 Pon2 Pon3 Prkab1 Prkar2b Prlhr Reg3g Rnf130 Saa3 Samd4 Sar1b Scarb1 Scp2 Sec16b Sec24a Serpina12 Setd1a
Sidt2 Sirt3 Slc16a2 Slc25a21 Slc29a3 Slc2a8 Slc3a1 Smyd2 Snx5 Snx8 Soat2 Sptbn1 St18 Stard4 Tars3 Tbc1d10a Tchp Tecr Tex261 Tm6sf2 Tm9sf4 Tmem41b Trappc9 Trmt10a Ube3b
Uox Usp11 Uts2 Wdr47 Wdtc1 Wrap53
